Organism: Homo sapiens
Source: HGNC gene groups

Members (2):
- OMA1
- ZMPSTE24

Gene group: M48 metallopeptidase family
References: PMID:33130089.
Identifier: HGNC group 2105
Parent terms: subgroup of Metallopeptidases
